Organism: Mus musculus
Source: miEAA, GO Annotations indirect mature

microRNAs (65):
mmu-miR-129-1-3p, mmu-miR-129-2-3p, mmu-miR-136-5p, mmu-miR-144-3p, mmu-miR-148a-3p, mmu-miR-152-3p, mmu-miR-15a-5p, mmu-miR-17-5p, mmu-miR-182-5p, mmu-miR-1896, mmu-miR-18a-5p, mmu-miR-19a-3p, mmu-miR-19b-3p, mmu-miR-205-5p, mmu-miR-20a-5p, mmu-miR-214-3p, mmu-miR-216a-5p, mmu-miR-217-5p, mmu-miR-21a-5p, mmu-miR-223-3p, mmu-miR-23a-5p, mmu-miR-25-3p, mmu-miR-26a-5p, mmu-miR-26b-5p, mmu-miR-27a-3p,
mmu-miR-301a-3p, mmu-miR-301b-3p, mmu-miR-3064-5p, mmu-miR-3085-3p, mmu-miR-3087-3p, mmu-miR-3110-5p, mmu-miR-324-3p, mmu-miR-335-3p, mmu-miR-340-5p, mmu-miR-344d-3p, mmu-miR-344e-3p, mmu-miR-3470b, mmu-miR-3473a, mmu-miR-3473c, mmu-miR-365-3p, mmu-miR-369-3p, mmu-miR-374b-5p, mmu-miR-410-3p, mmu-miR-421-3p, mmu-miR-455-3p, mmu-miR-466f-5p, mmu-miR-466h-5p, mmu-miR-466j, mmu-miR-466m-5p, mmu-miR-466q,
mmu-miR-486a-5p, mmu-miR-494-3p, mmu-miR-499-5p, mmu-miR-505-3p, mmu-miR-5125, mmu-miR-541-5p, mmu-miR-568, mmu-miR-669m-5p, mmu-miR-687, mmu-miR-696, mmu-miR-741-3p, mmu-miR-7a-5p, mmu-miR-883a-3p, mmu-miR-883a-5p, mmu-miR-883b-3p

microRNA set: positive regulation of ubiquitin-dependent protein catabolic process (GO:2000060)
